Transcription factor: ZNF570 (zinc finger protein 570)
Species: Homo sapiens
Database: ChEA3 tissue library, innate immunity
Content: genes co-expressed with the factor in samples of this tissue

Co-expressed genes (300):
ZNF382, TTN, PCDHGB2, GPR4, AL356289.1, RP3-449O17.1, DUX4, SLC25A42, DCHS2, AC019109.1, CHIAP2, ADAMTSL2, DNAJB7, AC006987.4, COL9A1, TTPA, ZNF616, SIGLEC8, DMRTC2, SLC6A16, HNF1B, HHIPL1, STPG1, CABP5, CADPS2,
RPL13AP23, RP3-455H14.1, KRT42P, AGGF1P10, ZSCAN22, HMGN1P8, AC013470.8, RP11-59H7.1, TEX13D, CTB-2L9.1, BCL6B, RP11-73M18.11, CTSLP2, BEND3P1, XTBD1P2, KIF4CP, CTD-3093B17.2, RP11-348M3.6, RP11-552J9.1, MTCO1P56, OR4K2, RP11-652G5.2, PRSS2, TERF1, RP11-363I22.3,
RP11-755J8.1, RP11-451O13.1, IGLV3-12, RPL17P37, CTC-505O3.1, UBA52P7, IGLV3-1, RP11-266L9.3, CSNK1A1P1, RP11-640N20.1, PGM5P4, RP11-804F13.2, DSCAML1, PCSK7, RP11-1023L17.1, UBE2Q2P2, AC107081.1, PRDM12, MGAT4EP, RP11-175P13.3, IGHVII-23-1, SULT2B1, FAM194C, ACYP1, C9orf43,
UBE2D3P2, RP11-401N16.2, MTMR8, PCDHGC5, FAM106A, RP11-289I10.2, EGF, RP11-212P7.1, RP11-566K19.12, MAST3, TLR10, FTLP10, PRSS55, PRSS1, RTTN, AC092933.4, RP11-345J4.6, CCDC148, RP11-38C17.1, LMNTD1, PMP2, MS4A10, PPP5D1P, POM121L1P, RP11-98J23.1,
TRPM6, STPG2, ZNF138, RP1-223H12.5, RP11-507M3.1, SPATA2P1, SLC10A1, EEF1B2P1, P2RX5-TAX1BP3, RAD52, RP3-472M2.2, WDR5B, PALMD, SCML4, RP11-179A10.2, SULT2A1, TRIM62, KLHL11, RNF222, RP11-114F3.2, EEF1AKMT2, PATE4, ZNF595, RP11-167N24.3, ECT2L,
MRPS21P9, MPIG6B, KRT18P41, CH17-125A10.1, RP11-44M6.3, SULT1C5P, RP11-791G16.2, MIA2, CYP8B1, G6PC2, TBC1D27P, MED15P9, GPR75, RP11-192C21.1, LBHD1, BMS1P7, ZCWPW2, FADS6, RP13-198D9.4, ASB15, LMOD3, ADCY10, ADAM29, BHMT2, PALB2,
DOC2GP, RPL21P135, TMEM78, RP11-727F15.14, GYPE, CYP3A7, NCMAP, SLC38A3, PCDHGA6, HRG, SLC47A2, DUX4L19, RP11-6B6.3, SGSM1, AIPL1, MAPKAPK5, CFAP206, PRAMENP, RP11-102M11.1, AC005086.1, APOM, DNAH12, DGKG, AC012454.4, RP11-365F18.3,
C16orf82, PRSS27, VWA2, IGLC5, IGFL4, ADGRD2, LIN9, RP11-294O2.1, APOBEC3D, TNR, RP11-1012A1.4, PABPC1P1, FAM153B, VPS13B, TERB2, PDE11A, HNRNPA1P3, SHC1P2, UGT2B7, MKX, RYR3, RP11-255H23.2, TMEM232, ADH6, SMIM15,
KRABD5, IGHV3-74, ITSN2, RP11-390M11.1, ZFP37, ZNF70, TMEM210, ZNF321P, PCDHB9, PLXDC1, ABHD1, KBTBD12, LRRTM4, SPAAR, TMC7, SPDYE9, FAM153CP, AC013474.4, AC010287.1, FAM47E, AC005300.5, ANGPTL1, MAP3K15, ZNF66, RP11-216M21.1,
IMPG2, TCEANC, RPL30P14, RGS22, LRRC56, IGHG1, CTD-2554C21.2, RP11-2I17.1, CDKL1, SPDYE11, TNFRSF13C, ZNF157, GP2, FMO3, RP11-124D2.7, COL4A4, PIGY, DLX6, LRAT, AGMAT, A2ML1, H1-12P, IGHJ6, ZNF493, IYD,
RP11-313J2.1, AC092106.1, CAPS2, MUC21, RP11-358L22.2, CORIN, CCDC28A-AS1, SSX5, ZNF574, RP11-586D19.1, HSD17B2, ZNF716, TSPAN31, XKR5, ESCO1, LEO1, SLC25A16, ZNF208, TXK, TBXA2R, RP11-310N16.1, ELOCP33, MIXL1, PFN4, SLC22A25,
DNAH9, TARS2, RHBG, SLC5A12, AC009967.3, RP11-23E10.4, PPIL6, RP11-44F14.1, CDH7, TPD52L1, TLR9, NEURL1, ZNF724, PTEN, IGSF9B, SPECC1L-ADORA2A, HMGN1P10, MINAR2, DENND2C, ZNF549, CYP2B6, STK31, SIM2, CD79A, XXBAC-BCX105G6.12
